Organism: Drosophila melanogaster
Source: Alliance of Genome Resources curated wild-type expression

Genes expressed here (14):
- Gr5a (Gustatory receptor 5a): (adult stage, in situ reporter) PMID:24849350
- Gr58c (Gustatory receptor 58c): (adult stage, in situ reporter) PMID:24849350
- Gr89a (Gustatory receptor 89a): (adult stage, in situ reporter) PMID:24849350
- Gr64f (Gustatory receptor 64f): (adult stage, in situ reporter) PMID:24849350
- Gr33a (Gustatory receptor 33a): (adult stage, in situ reporter) PMID:24849350
- Ir47a (Ionotropic receptor 47a): (adult stage, in situ reporter) PMID:25123314
- Gr61a (Gustatory receptor 61a): (adult stage, in situ reporter) PMID:24849350
- Gr39a (Gustatory receptor 39a): (adult stage, in situ reporter) PMID:24849350
- ap (apterous): (larval stage, RNA in situ) PMID:1349545; (larval stage, in situ reporter) PMID:1349545
- Gr64c (Gustatory receptor 64c): (adult stage, in situ reporter) PMID:24849350
- Gr32a (Gustatory receptor 32a): (adult stage, in situ reporter) PMID:24849350
- Gr64e (Gustatory receptor 64e): (adult stage, in situ reporter) PMID:24849350
- Ir56b (Ionotropic receptor 56b): (adult stage, in situ reporter) PMID:25123314
- Ir56d (Ionotropic receptor 56d): (adult stage, in situ reporter) PMID:25123314

Structure: mesothoracic tarsal segment 4
Fourth tarsal segment of the mesothoracic leg. Proximally it articulates with the tarsal segment 3, and distally with the fifth tarsal segment.
Identifier: FBbt:00004695
Synonyms: T2 tarsal segment 4
Parent terms: is a tarsal segment 4; is a mesothoracic tarsal segment
